# AN3-CA

Organism: Homo sapiens
Source: Harmonizome dataset GDSC Cell Line Gene Expression Profiles
Set type: cell line
Association: gene-cell line associations by differential expression of gene across cell lines
Measurement: gene expression by microarray

High expression (268):
ART4, LIPA, BRD8, TPK1, PDGFRL, BTBD3, PIK3R1, HFE, IFT22, CUBN, NRG2, PDIA3, TTYH1, RGS10, SLC61A1, LRRC49, LMAN2, ZNF263, ATN1, TMED9, SIL1, ARHGAP19, RAB11FIP2, HDDC2, SMO,
RBM19, CSPG5, PDE6H, YIPF3, NXPH4, KIAA0485, MEOX2, RAD51B, MGP, CHPF2, P3H1, BCAP31, ECEL1, CPA2, ZNF20, SDF2L1, CECR7, PDIA4, OGA, CALR, DDOST, ZNHIT2, PPP2R2D, FAM89B, PARD6A,
CA5BP1, PDCD11, NFYA, KAZALD1, PITX3, GNA12, CHD9, DPYSL4, IP6K2, GCAT, TWNK, SDF4, ULK4, NFIB, ZNF226, YTHDF2, SEC24C, FBXO22, USP10, ZBTB20, DBN1, SLC12A9, SSR4, CD207, KLRK1,
ATF7IP, MEST, PEG10, FGFR1, CD320, ADGRE5, LCN1, SEPTIN11, PRKG1, TSPYL2, ZBTB40, RBM22, PPIB, TIMM8B, EXT2, DENND1A, PAX2, RANBP17, ALDH1A2, PRLR, STIMATE, ARSA, FGFR2, SERPINH1, MORC2,
COX15, ATP6AP1, SHQ1, HNRNPH2, TSSC4, ZNF318, GGCX, SBNO1, IDE, ZNF593, ZFYVE9, PJA1, HCG18, YTHDC2, MYH1, ZNF14, RMND5B, BCAS3, MARCHF2, POMT1, ZNF3, FNDC4, GANAB, CHST3, IFIT5,
CPA1, HYOU1, GPM6B, TOR1A, REST, LRP3, TM9SF4, MANF, MLEC, RNF8, TBL2, BYSL, HOXC10, CNPY3, PRR5, RALBP1, ZNF329, NME3, ZNF432, SIN3B, MAN1B1, ZFX, BUD23, ACP2, CASP2,
ZSWIM8, FCGR2C, MTA2, PSME3IP1, SLC22A17, CA14, PPP1R3C, TAF11, ZRSR2P1, DUSP9, LMO4, PDE4D, DNASE2, ETV4, ZFP2, FCGR2B, IFIT2, PRPH, SLC35B1, COXFA4L2, BMPR1A, TLE2, COPG2IT1, PPIC, ZMAT5,
CD2BP2, ZNF532, INE1, CCDC57, HARS1, CSTF2T, COPG2, NDUFA3, ZNF219, GAGE3, CANX, UBP1, ATP6AP2, TMEM9B, ETV1, HEMK2, DDX42, BSG, FOXD2, ABT1, BET1L, PDCD1, CAMK2N1, RCN1, KRTAP5-8,
MAGEC1, GNA11, STAM2, HYAL2, ELAC1, DOLK, RPP40, KIF1C, POP7, PPRC1, SGSH, MAGEC2, TAF7L, NFIX, FKBP10, MYOC, UGGT1, TMEM115, USP9X, GAGE7, SRPK2, EFNB3, WDR46, EPB41L5, GTF2H5,
DUSP6, RBM15B, SMPD1, CRK, DAG1, TIMP1, PRKCSH, ADAMTS3, TRIM23, PODXL2, DNAJC16, PIGG, P3H4, PDIA6, ATP6V0E1, ING2, ARL4A, PUS3, RNF25, NUDCD3, FZR1, PDGFC, TCF7L2, CDKL3, FCGR2A,
NHLRC2, MGAT1, WFDC1, PDE4B, MED18, EN2, SEC23IP, LAMTOR2, FCGRT, CRELD2, FAM53B, MTPAP, KANK1, MCOLN1, CXXC4, ZFAND3, TMEM160, MEA1

Low expression (248):
THADA ZSCAN12 OCEL1 ARHGAP32 SLC5A5 MCTP2 USP25 ARFGEF2 EXOC6B ZNF37BP RGS16 CCDC91 TSPAN5 APIP BBC3 NMI CCL27 IFNA14 SRSF8 PFKP BCL2A1 TRIM10 MAP3K5 UBA2 ZNF518A
PRIM1 PFDN4 GPC3 SYNPO2L CREB3L2 CCDC15 SNRPB SPTBN2 TADA3 CHAF1B PLAAT3 CYTH1 HLA-F KCNJ13 ATP10B WDTC1 FRMD4B ADCY2 CHMP3 NPL TAGLN2 LIMS1 DOC2A ST6GALNAC5 BASP1
CTRC STAT5A UBAP2L SPAG16 HLA-A OSTF1 IRS1 THOC7 CENPO MGLL SEMA4G EHBP1L1 ADGRL2 CEBPD STRA6 EIF3H AUH CCNE2 RHOBTB1 BMAL2 FAM120C ATP6V1G1 PLCL2 SKIC3 MVP
GLIPR1 HERC5 IMPDH2 SWAP70 MICAL1 FBXO41 DNAH7 RAB27B IL2RA CD44 MLH1 SLC6A9 PDE1C GLUL CALM2 UCHL3 RBMX GCA HACD2 IMMT SH3TC1 JAK1 SCN9A FMO5 SERPINB1
QTGAL GREM2 AMIGO2 ITPR3 FKBP1B CEACAM7 CYTH4 ANXA2P3 IGFBP4 LCP1 PTCD2 TM4SF1 CYP7B1 PHF11 DGKI NMB SLC22A6 PRDM1 UBE2NL CD1D TSPAN31 OXNAD1 CAMKK2 USH2A B3GAT1
PTPRZ1 YME1L1 VEGFC KRT38 ENO3 PTPRM SGK1 SLC28A3 ACADM PTCRA SUSD5 EPHA5 TUBA4A IGF1R MRE11 SLC27A3 EEA1 OR12D2 ISG20 AKT3 SATB1 PPP2R2B PTENP1 PTPN2 CLEC7A
TAL1 SYNGR3 PDE7B PCNA SLC25A40 COMMD8 SLC16A3 EXPH5 CXCR2 MYH6 PTCH2 RPL10L IGSF9B RABGGTB OPN3 EPM2AIP1 CNMD ATP6V1B1 CYP1B1 ALOXE3 GNAI3 CALML4 RMDN1 NT5E CALHM2
CRYBG1 UBE2E3 KLF6 SLC52A1 DUS4L SIGLEC5 ME1 PLTP TBC1D22A NUP37 P2RY4 KRT7 BCCIP RCAN3 CDC45 RNASE2 ABCA1 NLRP3 IRS2 ADCYAP1R1 AURKB CYB5A LTA4H RPL35A DICER1
FBXO21 USP3 CD33 DPM1 CCAR2 IL2 CDCP1 ENO2 PLP2 DKFZP586I1420 KCNMB3 CLMN CPN1 TNNT3 CYP2J2 STAG3 GABBR2 MYH9 GAD2 TSPAN12 BATF3 HSDL2 MASP2 HSPH1 APOB
STK17B POLD3 FNTA SLC22A3 HHCM ZNF484 SHC2 STXBP2 GALC MX2 FXYD7 AMMECR1 RRM2 KHDRBS3 EIF4B LYL1 CXCL3 KNTC1 TRAF2 OSBPL9 GGH PECAM1 GPX5
